# PBMC-L3-CD4+ Effector Memory T 3

Organism: Homo sapiens
Source: Enrichr library Azimuth 2023
Set type: marker genes of a cell type
Resource: https://azimuth.hubmapconsortium.org/

Genes (9):
- TRAC (T cell receptor alpha constant)
- SERINC5 (serine incorporator 5)
- AQP3 (aquaporin 3 (Gill blood group))
- LTB (lymphotoxin beta)
- IL32 (interleukin 32)
- ITGA4 (integrin subunit alpha 4)
- KLRB1 (killer cell lectin like receptor B1)
- CCL5 (C-C motif chemokine ligand 5)
- NOSIP (nitric oxide synthase interacting protein)
